Organism: Homo sapiens
Source: Harmonizome dataset GO Biological Process Annotations
Set type: biological process
Association: gene-biological process associations from curated gene annotations
Measurement: association by literature curation

Genes (172):
ABCB5, ACTR1A, ACTR1B, AP1B1, AP1G1, AP1M1, AP1M2, AP1S1, AP1S2, AP1S3, AP2A1, AP2A2, AP2B1, AP2M1, AP2S1, AP3B1, AP3D1, ARF1, B2M, CALR, CANX, CD1A, CD1B, CD1C, CD1D,
CD1E, CD207, CD36, CD74, CENPE, CLTA, CLTC, CTSD, CTSE, CTSF, CTSL, CTSS, CTSV, CYBA, CYBB, DCTN1, DCTN2, DCTN3, DCTN4, DCTN5, DCTN6, DNM2, DYNC1H1, DYNC1I1, DYNC1I2,
DYNC1LI2, DYNC2H1, DYNC2LI1, DYNLL1, DYNLL2, FCER1G, FCGR1A, FCGR1BP, HLA-DMB, HLA-DOA, HLA-DOB, HLA-DPA1, HLA-DPB1, HLA-DQA2, HLA-DQB1, HLA-DQB2, HLA-DRA, HLA-DRB1, HLA-DRB3, HLA-DRB4, HLA-DRB5, HLA-E, HLA-F, HLA-G, IFI30,
ITGAV, ITGB5, KIF11, KIF15, KIF18A, KIF22, KIF23, KIF26A, KIF2A, KIF2B, KIF2C, KIF3A, KIF3B, KIF3C, KIF4A, KIF4B, KIF5A, KIFAP3, KLC1, KLC2, LGMN, LNPEP, NCF1, NCF2, NCF4,
OSBPL1A, PDIA3, PSMA1, PSMA2, PSMA3, PSMA4, PSMA5, PSMA6, PSMA7, PSMA8, PSMB1, PSMB10, PSMB11, PSMB2, PSMB3, PSMB4, PSMB5, PSMB6, PSMB7, PSMB8, PSMB9, PSMC1, PSMC2, PSMC3, PSMC4,
PSMC5, PSMC6, PSMD1, PSMD10, PSMD11, PSMD12, PSMD13, PSMD14, PSMD2, PSMD3, PSMD4, PSMD5, PSMD6, PSMD7, PSMD8, PSMD9, PSME1, PSME2, PSME3, PSME4, PSMF1, RAB7A, RACGAP1, RILP, RPS27A,
SAR1B, SEC13, SEC23A, SEC24A, SEC24B, SEC24C, SEC24D, SEC31A, SEC61A1, SEC61A2, SEC61B, SEC61G, SH3GL2, SPTBN2, TAP1, TAP2, TAPBP, TRAF6, UBA52, UBB, UBC, UNC93B1

Set: antigen processing and presentation of exogenous antigen
The process in which an antigen-presenting cell expresses antigen (peptide or lipid) of exogenous origin on its cell surface in association with an MHC protein complex. (Gene Ontology, GO_0019884)
Link: http://amigo.geneontology.org/amigo/term/GO:0019884
